microRNA set: actin cytoskeleton reorganization (GO:0031532)
Species: Homo sapiens
Database: miEAA, GO Annotations indirect mature

microRNAs (871):
hsa-miR-221-5p, hsa-miR-6127, hsa-miR-3666, hsa-miR-4438, hsa-miR-3609, hsa-miR-6515-5p, hsa-miR-302d-3p, hsa-miR-3681-3p, hsa-miR-6733-3p, hsa-miR-4686, hsa-miR-342-3p, hsa-miR-182-5p, hsa-miR-548bb-5p, hsa-miR-8062, hsa-miR-6799-3p, hsa-miR-372-3p, hsa-miR-143-5p, hsa-miR-301a-3p, hsa-miR-3177-3p, hsa-miR-10a-5p, hsa-miR-98-5p, hsa-miR-374b-3p, hsa-miR-21-5p, hsa-miR-548b-5p, hsa-miR-193b-3p,
hsa-miR-6719-3p, hsa-miR-24-3p, hsa-miR-3622a-5p, hsa-miR-3133, hsa-miR-302a-3p, hsa-miR-6818-5p, hsa-miR-339-5p, hsa-miR-511-5p, hsa-miR-19b-3p, hsa-miR-6841-3p, hsa-miR-6847-5p, hsa-miR-520a-5p, hsa-miR-1226-3p, hsa-miR-20a-5p, hsa-miR-3194-3p, hsa-miR-6789-3p, hsa-miR-1265, hsa-miR-101-3p, hsa-miR-1291, hsa-miR-206, hsa-miR-3179, hsa-miR-4447, hsa-miR-22-3p, hsa-miR-3180, hsa-miR-4683,
hsa-miR-6769b-3p, hsa-miR-6721-5p, hsa-miR-130a-3p, hsa-miR-7110-3p, hsa-miR-3649, hsa-miR-4295, hsa-miR-4271, hsa-miR-6878-3p, hsa-miR-146b-5p, hsa-miR-4796-3p, hsa-miR-376c-3p, hsa-miR-8069, hsa-miR-548ay-3p, hsa-miR-548am-5p, hsa-miR-8070, hsa-miR-5703, hsa-miR-4793-3p, hsa-miR-6783-5p, hsa-miR-6736-5p, hsa-miR-7155-3p, hsa-miR-216a-3p, hsa-miR-6129, hsa-miR-124-3p, hsa-miR-5191, hsa-miR-377-3p,
hsa-miR-142-5p, hsa-miR-6847-3p, hsa-miR-433-3p, hsa-miR-33a-5p, hsa-miR-4490, hsa-miR-7111-5p, hsa-miR-6785-5p, hsa-miR-488-3p, hsa-miR-4745-3p, hsa-miR-320c, hsa-miR-4676-5p, hsa-miR-4472, hsa-miR-6762-5p, hsa-miR-577, hsa-miR-152-3p, hsa-miR-190a-3p, hsa-miR-4731-5p, hsa-miR-6884-3p, hsa-miR-548w, hsa-miR-6133, hsa-miR-6817-5p, hsa-miR-548aq-3p, hsa-miR-1255b-5p, hsa-miR-137-3p, hsa-miR-769-5p,
hsa-miR-423-5p, hsa-miR-210-3p, hsa-miR-30a-5p, hsa-miR-3691-3p, hsa-miR-4519, hsa-miR-375-3p, hsa-miR-3652, hsa-miR-6730-3p, hsa-miR-6856-5p, hsa-miR-6739-5p, hsa-miR-6875-3p, hsa-miR-15b-3p, hsa-miR-4786-5p, hsa-miR-4433a-3p, hsa-miR-5195-5p, hsa-miR-6733-5p, hsa-miR-3664-5p, hsa-miR-302b-3p, hsa-miR-548ap-5p, hsa-miR-761, hsa-miR-214-3p, hsa-miR-1915-5p, hsa-miR-6769a-5p, hsa-miR-548av-5p, hsa-miR-4756-5p,
hsa-miR-6134, hsa-miR-18a-5p, hsa-miR-34c-5p, hsa-miR-4496, hsa-miR-548at-3p, hsa-miR-584-3p, hsa-miR-6768-3p, hsa-miR-409-3p, hsa-miR-1178-3p, hsa-miR-491-5p, hsa-miR-663a, hsa-miR-204-3p, hsa-miR-29a-3p, hsa-miR-5197-3p, hsa-miR-4305, hsa-miR-541-3p, hsa-miR-3185, hsa-miR-6746-5p, hsa-miR-4520-3p, hsa-miR-4421, hsa-miR-6875-5p, hsa-miR-4668-5p, hsa-miR-144-3p, hsa-miR-6083, hsa-miR-3136-3p,
hsa-miR-340-5p, hsa-miR-671-5p, hsa-miR-4458, hsa-miR-15a-5p, hsa-miR-548c-3p, hsa-miR-4726-5p, hsa-miR-4723-3p, hsa-miR-196a-5p, hsa-miR-4659b-3p, hsa-miR-4666a-3p, hsa-miR-1321, hsa-miR-8073, hsa-miR-4534, hsa-miR-149-5p, hsa-miR-3692-3p, hsa-miR-548ah-3p, hsa-miR-7106-5p, hsa-miR-548ak, hsa-miR-7151-3p, hsa-miR-1272, hsa-miR-6851-5p, hsa-miR-4428, hsa-miR-6752-5p, hsa-miR-711, hsa-miR-4453,
hsa-miR-1200, hsa-miR-744-3p, hsa-miR-516a-3p, hsa-miR-4524b-3p, hsa-miR-4659a-3p, hsa-miR-4640-5p, hsa-miR-548aq-5p, hsa-miR-449b-5p, hsa-miR-6893-3p, hsa-miR-216a-5p, hsa-miR-497-5p, hsa-miR-424-5p, hsa-miR-30c-2-3p, hsa-miR-181d-5p, hsa-miR-6829-3p, hsa-miR-5590-3p, hsa-miR-1304-3p, hsa-miR-3134, hsa-miR-211-3p, hsa-miR-889-3p, hsa-miR-3913-5p, hsa-miR-3124-3p, hsa-miR-24-2-5p, hsa-miR-6836-5p, hsa-miR-6515-3p,
hsa-miR-548ab, hsa-miR-548ac, hsa-miR-660-3p, hsa-miR-6837-3p, hsa-miR-6892-3p, hsa-miR-363-3p, hsa-miR-5579-3p, hsa-miR-940, hsa-miR-575, hsa-miR-1296-5p, hsa-miR-8082, hsa-miR-520d-5p, hsa-miR-6849-3p, hsa-miR-6754-5p, hsa-miR-4691-5p, hsa-miR-3685, hsa-miR-200a-3p, hsa-miR-7162-5p, hsa-miR-4753-3p, hsa-miR-29b-3p, hsa-miR-6787-5p, hsa-miR-20b-5p, hsa-miR-3622a-3p, hsa-miR-2116-3p, hsa-miR-6870-5p,
hsa-miR-487b-3p, hsa-miR-1255a, hsa-miR-939-3p, hsa-miR-508-5p, hsa-miR-6079, hsa-miR-2110, hsa-miR-3183, hsa-miR-541-5p, hsa-miR-223-5p, hsa-miR-34a-5p, hsa-miR-548ae-5p, hsa-miR-3689c, hsa-miR-513a-5p, hsa-miR-92b-3p, hsa-miR-3689b-3p, hsa-miR-4478, hsa-miR-106b-5p, hsa-miR-4526, hsa-miR-6852-3p, hsa-miR-2115-5p, hsa-miR-6729-3p, hsa-miR-3714, hsa-miR-204-5p, hsa-miR-3135b, hsa-let-7d-5p,
hsa-miR-3689d, hsa-miR-6752-3p, hsa-miR-548ah-5p, hsa-miR-125b-1-3p, hsa-miR-516b-3p, hsa-miR-549a-3p, hsa-miR-6863, hsa-miR-3667-3p, hsa-miR-5007-5p, hsa-miR-301b-3p, hsa-miR-8055, hsa-miR-5011-5p, hsa-miR-6881-5p, hsa-miR-6132, hsa-miR-6808-5p, hsa-miR-6734-3p, hsa-miR-6842-5p, hsa-miR-138-5p, hsa-miR-6089, hsa-miR-3198, hsa-miR-128-3p, hsa-miR-6818-3p, hsa-miR-6499-3p, hsa-miR-181b-5p, hsa-miR-33b-5p,
hsa-miR-3915, hsa-miR-6731-5p, hsa-miR-518a-5p, hsa-miR-1262, hsa-miR-4722-5p, hsa-miR-324-5p, hsa-miR-532-3p, hsa-miR-2467-5p, hsa-miR-548ar-5p, hsa-miR-6756-5p, hsa-miR-1-3p, hsa-miR-8086, hsa-miR-7157-5p, hsa-miR-6508-3p, hsa-miR-3074-5p, hsa-miR-222-3p, hsa-miR-4508, hsa-miR-3942-3p, hsa-miR-450b-5p, hsa-miR-450a-1-3p, hsa-miR-135a-5p, hsa-miR-6880-5p, hsa-miR-6727-5p, hsa-miR-6732-3p, hsa-miR-6747-5p,
hsa-miR-548t-3p, hsa-miR-520g-3p, hsa-miR-142-3p, hsa-miR-4446-3p, hsa-miR-4779, hsa-miR-181a-5p, hsa-miR-363-5p, hsa-miR-128-2-5p, hsa-miR-7160-5p, hsa-miR-200c-3p, hsa-miR-548k, hsa-miR-1296-3p, hsa-miR-483-3p, hsa-miR-1293, hsa-miR-6890-3p, hsa-miR-6758-5p, hsa-miR-153-5p, hsa-miR-335-5p, hsa-miR-548ap-3p, hsa-miR-4481, hsa-miR-633, hsa-miR-4260, hsa-miR-8054, hsa-miR-4745-5p, hsa-miR-3173-5p,
hsa-miR-592, hsa-miR-6071, hsa-miR-3934-3p, hsa-miR-548ad-5p, hsa-miR-1236-3p, hsa-miR-4430, hsa-miR-7977, hsa-miR-1306-5p, hsa-miR-3619-5p, hsa-miR-324-3p, hsa-miR-1538, hsa-miR-558, hsa-miR-448, hsa-miR-766-3p, hsa-miR-16-5p, hsa-miR-6130, hsa-miR-4469, hsa-miR-200b-5p, hsa-miR-4252, hsa-miR-150-5p, hsa-miR-7853-5p, hsa-miR-93-5p, hsa-miR-5689, hsa-miR-3977, hsa-miR-8072,
hsa-miR-1277-5p, hsa-miR-6882-3p, hsa-miR-197-3p, hsa-miR-3661, hsa-miR-5010-3p, hsa-miR-593-3p, hsa-miR-370-3p, hsa-miR-4723-5p, hsa-miR-5010-5p, hsa-miR-520h, hsa-miR-545-3p, hsa-miR-5189-5p, hsa-miR-1193, hsa-miR-651-5p, hsa-miR-5693, hsa-miR-4665-5p, hsa-miR-3190-5p, hsa-miR-548j-5p, hsa-miR-3934-5p, hsa-miR-3202, hsa-miR-4423-5p, hsa-miR-6867-5p, hsa-miR-4766-5p, hsa-miR-149-3p, hsa-miR-4326,
hsa-miR-559, hsa-miR-483-5p, hsa-miR-922, hsa-miR-511-3p, hsa-miR-4525, hsa-miR-4741, hsa-miR-1281, hsa-miR-532-5p, hsa-miR-4285, hsa-miR-4483, hsa-miR-4505, hsa-miR-3662, hsa-miR-4436b-5p, hsa-miR-6073, hsa-miR-6749-3p, hsa-miR-548j-3p, hsa-miR-6770-5p, hsa-miR-4284, hsa-miR-6841-5p, hsa-miR-548au-5p, hsa-miR-3660, hsa-miR-4441, hsa-miR-557, hsa-miR-1275, hsa-miR-579-3p,
hsa-miR-484, hsa-miR-331-3p, hsa-miR-30b-3p, hsa-miR-203a-3p, hsa-miR-6744-3p, hsa-miR-3973, hsa-miR-548as-3p, hsa-miR-4713-5p, hsa-miR-450a-2-3p, hsa-miR-548ay-5p, hsa-miR-6077, hsa-miR-6780b-5p, hsa-miR-328-3p, hsa-miR-4725-5p, hsa-miR-31-3p, hsa-miR-155-5p, hsa-miR-485-5p, hsa-miR-3692-5p, hsa-miR-6081, hsa-miR-183-5p, hsa-miR-6507-5p, hsa-miR-671-3p, hsa-miR-525-5p, hsa-miR-181c-5p, hsa-miR-4467,
hsa-miR-1227-5p, hsa-miR-3119, hsa-miR-2355-5p, hsa-miR-3165, hsa-miR-3141, hsa-miR-6832-3p, hsa-miR-4310, hsa-miR-4311, hsa-miR-6754-3p, hsa-miR-31-5p, hsa-miR-30b-5p, hsa-miR-3924, hsa-miR-4504, hsa-miR-362-3p, hsa-miR-548l, hsa-miR-378a-3p, hsa-miR-373-5p, hsa-miR-18a-3p, hsa-miR-4317, hsa-miR-148a-3p, hsa-miR-1908-5p, hsa-miR-8063, hsa-miR-3173-3p, hsa-miR-3678-3p, hsa-miR-3121-5p,
hsa-miR-4537, hsa-miR-7110-5p, hsa-miR-340-3p, hsa-miR-6838-3p, hsa-miR-8085, hsa-miR-4517, hsa-miR-218-1-3p, hsa-miR-527, hsa-miR-1233-5p, hsa-miR-1285-3p, hsa-miR-200b-3p, hsa-miR-184, hsa-miR-548aj-3p, hsa-miR-520b-3p, hsa-miR-140-5p, hsa-miR-3160-5p, hsa-miR-6751-5p, hsa-miR-1294, hsa-miR-329-3p, hsa-miR-6775-3p, hsa-miR-548d-5p, hsa-miR-5090, hsa-miR-4270, hsa-miR-216b-5p, hsa-miR-1257,
hsa-miR-769-3p, hsa-miR-4297, hsa-let-7i-5p, hsa-miR-148b-3p, hsa-miR-495-5p, hsa-miR-6878-5p, hsa-miR-4740-3p, hsa-miR-125b-5p, hsa-miR-548as-5p, hsa-miR-133b, hsa-miR-6845-5p, hsa-miR-6775-5p, hsa-miR-6860, hsa-miR-135b-5p, hsa-miR-642a-5p, hsa-miR-6753-5p, hsa-miR-1267, hsa-miR-6732-5p, hsa-miR-4282, hsa-miR-4768-3p, hsa-miR-6769b-5p, hsa-miR-100-3p, hsa-miR-6895-3p, hsa-let-7c-5p, hsa-miR-548aw,
hsa-miR-4769-3p, hsa-miR-502-5p, hsa-miR-4688, hsa-miR-5002-5p, hsa-miR-186-3p, hsa-miR-1252-3p, hsa-miR-208b-5p, hsa-miR-664b-3p, hsa-miR-6779-5p, hsa-miR-1827, hsa-miR-3909, hsa-miR-6805-3p, hsa-miR-6502-3p, hsa-miR-7847-3p, hsa-miR-4687-3p, hsa-miR-520e-3p, hsa-miR-202-5p, hsa-miR-5572, hsa-miR-4646-5p, hsa-miR-548i, hsa-miR-4802-5p, hsa-miR-4639-3p, hsa-let-7a-5p, hsa-miR-30e-5p, hsa-miR-1273h-5p,
hsa-miR-1225-3p, hsa-miR-338-5p, hsa-miR-3154, hsa-miR-524-5p, hsa-miR-564, hsa-miR-3671, hsa-miR-6748-5p, hsa-miR-376b-5p, hsa-miR-1249-5p, hsa-miR-130b-5p, hsa-miR-6799-5p, hsa-miR-504-3p, hsa-miR-4739, hsa-miR-5787, hsa-miR-331-5p, hsa-miR-7113-5p, hsa-miR-665, hsa-miR-26a-5p, hsa-miR-6858-3p, hsa-miR-4749-5p, hsa-miR-205-5p, hsa-miR-4267, hsa-miR-616-5p, hsa-miR-3184-5p, hsa-miR-3650,
hsa-miR-4316, hsa-miR-335-3p, hsa-miR-548d-3p, hsa-miR-4291, hsa-miR-887-5p, hsa-miR-548o-5p, hsa-miR-548x-3p, hsa-miR-7-5p, hsa-miR-1301-3p, hsa-miR-4725-3p, hsa-miR-3155b, hsa-miR-371a-5p, hsa-miR-382-5p, hsa-miR-7109-5p, hsa-miR-3153, hsa-miR-4309, hsa-miR-4757-5p, hsa-miR-3926, hsa-miR-362-5p, hsa-miR-3140-3p, hsa-miR-194-3p, hsa-miR-320a-3p, hsa-miR-153-3p, hsa-miR-23b-3p, hsa-let-7g-5p,
hsa-miR-6800-3p, hsa-miR-1537-3p, hsa-miR-15b-5p, hsa-miR-651-3p, hsa-miR-615-3p, hsa-miR-92a-3p, hsa-miR-27a-3p, hsa-miR-2054, hsa-miR-105-5p, hsa-miR-3936, hsa-miR-6788-5p, hsa-miR-4538, hsa-miR-195-5p, hsa-miR-744-5p, hsa-miR-5589-5p, hsa-miR-3689a-3p, hsa-miR-5583-3p, hsa-miR-106a-3p, hsa-miR-6845-3p, hsa-miR-5008-5p, hsa-miR-520a-3p, hsa-miR-338-3p, hsa-miR-548aa, hsa-miR-1913, hsa-miR-1305,
hsa-miR-4632-3p, hsa-miR-4706, hsa-miR-221-3p, hsa-miR-548am-3p, hsa-miR-3150b-3p, hsa-miR-2392, hsa-miR-6745, hsa-miR-6740-5p, hsa-miR-486-3p, hsa-miR-3156-5p, hsa-miR-5696, hsa-miR-5196-5p, hsa-miR-3620-3p, hsa-miR-526b-5p, hsa-miR-3606-5p, hsa-miR-133a-5p, hsa-miR-6509-5p, hsa-miR-3196, hsa-miR-4493, hsa-miR-5699-3p, hsa-miR-3122, hsa-miR-4306, hsa-miR-4701-3p, hsa-miR-5691, hsa-miR-4520-2-3p,
hsa-let-7e-5p, hsa-miR-3180-3p, hsa-miR-26b-5p, hsa-miR-760, hsa-miR-4644, hsa-miR-583, hsa-miR-5586-3p, hsa-miR-501-5p, hsa-miR-1245a, hsa-miR-6797-5p, hsa-miR-877-3p, hsa-miR-145-5p, hsa-miR-3677-5p, hsa-miR-4753-5p, hsa-miR-6873-5p, hsa-miR-6827-3p, hsa-miR-4294, hsa-miR-4329, hsa-miR-4497, hsa-miR-132-3p, hsa-miR-510-3p, hsa-miR-3665, hsa-miR-96-3p, hsa-miR-5193, hsa-miR-296-3p,
hsa-miR-3927-5p, hsa-miR-130b-3p, hsa-miR-526b-3p, hsa-miR-654-5p, hsa-miR-370-5p, hsa-miR-454-3p, hsa-miR-3680-3p, hsa-miR-6825-5p, hsa-miR-9500, hsa-miR-539-5p, hsa-miR-4510, hsa-miR-6816-3p, hsa-miR-6513-5p, hsa-miR-6792-3p, hsa-miR-6865-3p, hsa-miR-4531, hsa-miR-5684, hsa-miR-1207-5p, hsa-miR-4738-3p, hsa-miR-302c-3p, hsa-miR-6501-5p, hsa-miR-758-3p, hsa-miR-8079, hsa-miR-372-5p, hsa-miR-612,
hsa-miR-512-3p, hsa-miR-5698, hsa-miR-3187-3p, hsa-miR-17-5p, hsa-let-7b-5p, hsa-miR-30c-1-3p, hsa-miR-544b, hsa-miR-3163, hsa-miR-641, hsa-miR-6746-3p, hsa-miR-522-3p, hsa-miR-548h-3p, hsa-miR-517-5p, hsa-miR-4524a-3p, hsa-miR-4747-5p, hsa-miR-26a-2-3p, hsa-miR-4721, hsa-miR-24-1-5p, hsa-miR-5195-3p, hsa-miR-3622b-3p, hsa-miR-6090, hsa-miR-888-5p, hsa-miR-6766-5p, hsa-miR-5581-5p, hsa-miR-6881-3p,
hsa-miR-19a-3p, hsa-miR-8071, hsa-miR-548au-3p, hsa-miR-302e, hsa-miR-297, hsa-miR-198, hsa-miR-100-5p, hsa-miR-548bb-3p, hsa-miR-3617-5p, hsa-miR-2278, hsa-miR-6804-3p, hsa-miR-376a-5p, hsa-miR-6871-5p, hsa-miR-4797-5p, hsa-miR-6826-5p, hsa-miR-92a-2-5p, hsa-miR-3158-3p, hsa-miR-6821-5p, hsa-miR-6816-5p, hsa-miR-519d-3p, hsa-miR-607, hsa-miR-4762-5p, hsa-miR-490-3p, hsa-miR-2113, hsa-miR-4434,
hsa-miR-376c-5p, hsa-miR-1247-3p, hsa-miR-7705, hsa-miR-4635, hsa-miR-9-5p, hsa-miR-6888-5p, hsa-miR-1252-5p, hsa-miR-4675, hsa-miR-122-5p, hsa-miR-411-5p, hsa-miR-6802-3p, hsa-miR-4529-5p, hsa-miR-3622b-5p, hsa-miR-3646, hsa-miR-548s, hsa-miR-6834-5p, hsa-miR-5585-3p, hsa-miR-3613-3p, hsa-miR-548a-5p, hsa-miR-6814-5p, hsa-miR-548c-5p, hsa-miR-6868-3p, hsa-miR-146a-5p, hsa-miR-4744, hsa-miR-1250-3p,
hsa-miR-3155a, hsa-miR-6805-5p, hsa-miR-6883-5p, hsa-miR-1283, hsa-miR-6771-3p, hsa-miR-371b-5p, hsa-miR-16-1-3p, hsa-miR-4705, hsa-miR-10b-5p, hsa-miR-3151-3p, hsa-miR-548h-5p, hsa-miR-2276-5p, hsa-miR-6877-5p, hsa-miR-30d-5p, hsa-miR-539-3p, hsa-miR-2467-3p, hsa-miR-4324, hsa-let-7f-5p, hsa-miR-586, hsa-miR-3960, hsa-miR-485-3p, hsa-miR-412-3p, hsa-miR-7703, hsa-miR-6743-5p, hsa-miR-196b-5p,
hsa-miR-218-5p, hsa-miR-4763-3p, hsa-miR-520d-3p, hsa-miR-6778-5p, hsa-miR-4762-3p, hsa-miR-6165, hsa-miR-374c-3p, hsa-miR-3126-5p, hsa-miR-3187-5p, hsa-miR-7152-5p, hsa-miR-4468, hsa-miR-3928-3p, hsa-miR-6780a-5p, hsa-miR-23a-3p, hsa-miR-4684-5p, hsa-miR-548ae-3p, hsa-miR-1289, hsa-miR-6791-3p, hsa-miR-3923, hsa-miR-373-3p, hsa-miR-520c-3p, hsa-miR-548y, hsa-miR-4649-3p, hsa-miR-4257, hsa-miR-6794-3p,
hsa-miR-367-5p, hsa-miR-3929, hsa-miR-186-5p, hsa-miR-208a-5p, hsa-miR-185-5p, hsa-miR-4433b-5p, hsa-miR-5581-3p, hsa-miR-6514-5p, hsa-miR-384, hsa-miR-8084, hsa-miR-449a, hsa-miR-6807-5p, hsa-miR-500b-5p, hsa-miR-507, hsa-miR-4733-3p, hsa-miR-625-5p, hsa-miR-542-3p, hsa-miR-4456, hsa-miR-1322, hsa-miR-4452, hsa-miR-320b, hsa-miR-631, hsa-miR-567, hsa-miR-504-5p, hsa-miR-29c-3p,
hsa-miR-6830-3p, hsa-miR-597-5p, hsa-miR-1287-5p, hsa-miR-6838-5p, hsa-miR-128-1-5p, hsa-miR-582-3p, hsa-miR-93-3p, hsa-miR-3192-3p, hsa-miR-764, hsa-miR-4728-5p, hsa-miR-3675-3p, hsa-miR-6891-5p, hsa-miR-6748-3p, hsa-miR-6512-3p, hsa-miR-6720-5p, hsa-miR-4767, hsa-miR-4516, hsa-miR-199b-5p, hsa-miR-6803-5p, hsa-miR-125a-3p, hsa-miR-520f-3p, hsa-miR-1180-3p, hsa-miR-574-5p, hsa-miR-4485-5p, hsa-miR-1468-3p,
hsa-miR-34b-3p, hsa-miR-548z, hsa-miR-337-3p, hsa-miR-6893-5p, hsa-miR-3529-3p, hsa-miR-4727-5p, hsa-miR-183-3p, hsa-miR-129-5p, hsa-miR-3120-3p, hsa-miR-4784, hsa-miR-106a-5p, hsa-miR-661, hsa-miR-224-3p, hsa-miR-6828-5p, hsa-miR-3180-5p, hsa-miR-30c-5p, hsa-miR-25-3p, hsa-miR-4774-5p, hsa-miR-192-3p, hsa-miR-4500, hsa-miR-619-5p
